LIN54 (lin-54 DREAM MuvB core complex component)
Homo sapiens, ChEA3 tissue library, muscle

Content: genes co-expressed with the factor in samples of this tissue

Co-expressed genes (300):
CEP97, AFG2A, WAPL, CEP44, SMU1, CEP295, ZZZ3, RO60, FANCM, USP37, CPSF2, KBTBD6, SBNO1, CCDC18, RBM27, CEP128, MPHOSPH9, VCPIP1, LIN7C, RLIM, NPAT, G3BP1, VMA21, CEP57L1, SRBD1,
BRCA2, ZNF616, INTS2, OTULIN, SKIC3, ZNF654, UHMK1, KNL1, ZBTB24, FOXN2, CCNT1, ZGRF1, NUP43, MIS18BP1, ZNF644, MSH3, USP9X, ZNF557, ZNF615, ZNF624, BNIP2, EIF4B, SCLT1, KIF20B, ZNF180,
ANGEL2, ZNF234, POLK, CHML, AHCTF1, H2BC4, CENPC, TOR1AIP2, TASOR, GTF2A1, BRCA1, SLC35D1, NUP155, ZBTB41, PAPOLG, ZNF354C, NEK4, ZNF451, MCM8, PHF3, CRLF3, PGGT1B, CCDC77, FNIP1, ZNF724,
ANKRD28, SEPTIN14P12, GAPVD1, ZNF543, TEX10, SMC6, XRN1, LTN1, WDR76, LRRC58, PIK3C3, RLF, VIRMA, ZNF107, MAN1A2, SPAST, WASHC4, KDM5A, ZNF845, NAA15, LCORL, KIF14, CNTLN, TRAPPC6B, MRE11,
TOPORS, ZNF510, PPP6R3, ERCC6L2, ATR, ZRANB3, RANBP2, GAS2L3, TLK2, AL109923.1, PTAR1, BAG5, ALG10B, MAN2A1, PCDH9, POLQ, PDZD8, ZNF28, ZNF484, ZMYM1, MCM9, SUV39H2, SP3, MTREX, BARD1,
DHX8, H2BC11, CEP192, IPMK, CRNKL1, ESCO1, KNTC1, ZBTB11, CEP152, MAP3K5, ZBTB35, AGGF1, ZNF148, RAB3GAP2, STXBP5, ZNF85, PGM2L1, SPC24, AQR, RBAK, PLCG2, TENT4B, ATM, BLTP3B, RBBP5,
MIGA1, RB1CC1, GEN1, TBC1D31, TGS1, PEX13, SENP5, BRIP1, SECISBP2L, ARFGEF1, CENPF, INTS6, NPTX2, KATNBL1P3, ZNF426, ETAA1, GTPBP10, TRIP11, FBXO28, GDAP2, ZNF260, SANBR, H2AC20, H2BC17, ZNF555,
TRPM7, PALS1, ORC2, MET, WDHD1, TBK1, CACUL1, SKA1, ZMYM4, MIOS, CKAP5, SUDS3, PUS7L, PDS5A, KRIT1, CCP110, DR1, DDX6, ZNF121, ZNF678, PHIP, ACAP2, ZNF639, SLC35F5, GSR,
UTP20, DENND4C, ZNF614, ATP2B1, CEP112, NUP58, TRMT5, ZNF136, ZNF221, MAP3K2, ZNF675, TMPPE, GPALPP1, ZNF736, INTS8, POMK, ZNF225, TRAPPC8, PRKDC, SH2D6, ATAD5, NBAS, CEP78, ZNF737, ARID4B,
APLF, TPR, RNGTT, CTDSPL2, NPHP3, RP11-575G13.2, PIKFYVE, DIS3, UEVLD, ESCO2, CENPE, ZNF430, CEP135, PWWP2A, NBN, NAPG, ERBIN, SLK, ZNF714, KCTD18, ZNF570, CENPL, HELLS, CENPI, TRIM59,
ARHGEF28, ZNF92, TOPBP1, ZSCAN20, PIK3R4, HMMR, ZNF283, MLH3, DYNC2H1, DSEL, ZW10, ASPM, CD109, AEBP2, ZKSCAN5, RP11-365D23.2, KATNAL1, ZNF254, HAUS3, NBEAL1, ZNF548, WDR36, RP11-70K10.2, NUP54, CHEK1,
ARHGAP11A, SPAG9, VPS54, ZNF776, UBA6, POT1, NDC80, S100PBP, RDX, UBR1, STAG1, SPICE1, CCDC66, ZNF100, RAPGEF6, ST7L, RUFY2, NEK2, PRMT9, PDE12, ZNF45, TUT7, NUFIP2, PAFAH1B2, ZMYM5
